# inclusion conjunctivitis

Organism: Homo sapiens
Source: Harmonizome dataset DISEASES Text-mining Gene-Disease Association Evidence Scores
Set type: disease
Association: gene-disease associations from automated text-mining of biomedical literature
Measurement: association by text-mining

A commensal bacterial infectious disease that results_in inflammation, located_in conjunctiva of the eye, has_material_basis_in Chlamydia trachomatis, which is transmitted_by sexual contact. The infection has_symptom swollen conjunctiva and eyelids and has_symptom discharge of pus and mucus. (Human Disease Ontology, DOID_13800)

Genes (21):
- NARS2 (asparaginyl-tRNA synthetase 2, mitochondrial)
- CHORDC1 (cysteine and histidine rich domain containing 1)
- CKAP2 (cytoskeleton associated protein 2)
- CD79A (CD79a molecule)
- WDR13 (WD repeat domain 13)
- OVGP1 (oviductal glycoprotein 1)
- NARS1 (asparaginyl-tRNA synthetase 1)
- TMBIM6 (transmembrane BAX inhibitor motif containing 6)
- CWC15 (CWC15 spliceosome associated protein)
- HSPD1 (heat shock protein family D (Hsp60) member 1)
- LPO (lactoperoxidase)
- PER3 (period circadian regulator 3)
- CCL5 (C-C motif chemokine ligand 5)
- HMGB1 (high mobility group box 1)
- TNF (tumor necrosis factor)
- TXN (thioredoxin)
- GUSB (glucuronidase beta)
- BAX (BCL2 associated X, apoptosis regulator)
- IL5 (interleukin 5)
- CARD17P (caspase recruitment domain family member 17, pseudogene)
- GLB1 (galactosidase beta 1)
